# nucleolar part

Organism: Homo sapiens
Source: Harmonizome dataset COMPARTMENTS Curated Protein Localization Evidence Scores
Set type: cellular component
Association: protein-cellular component associations by integrating evidence from manual literature curation
Measurement: association by literature curation

Any constituent part of a nucleolus, a small, dense body one or more of which are present in the nucleus of eukaryotic cells. It is rich in RNA and protein, is not bounded by a limiting membrane, and is not seen during mitosis. (Gene Ontology, GO_0044452)

Genes (38):
TAF1B, UTP4, SIRT7, NOL11, BOP1, CLEC3B, POP1, PES1, WDR12, POLR1G, RPP30, POP7, RPP38, FBL, SURF6, SNU13, CDKN2AIP, RPP40, FBLL1, POLR1C, NOP58, NOP56, POLR2L, POLR2H, POLR2K,
POLR2F, POLR2E, POLR1H, POLR1E, POLR1D, POLR1F, UBE2I, POLR1A, POP5, POP4, TAF1A, EIF3L, GAR1
